Hoxc4
Mus musculus, miEAA, miRTarBase mature

microRNAs (2):
- mmu-miR-3065-5p
- mmu-miR-466l-3p
